# Ikbkap

Organism: Mus musculus
Source: miEAA, miRTarBase mature

microRNAs (4):
- mmu-miR-149-5p
- mmu-miR-1953
- mmu-miR-299a-3p
- mmu-miR-3090-3p
